# ptb

Organism: Homo sapiens
Source: Harmonizome dataset GeneRIF Biological Term Annotations
Set type: biological term
Association: gene-biological term associations from literature-supported statements describing functions of genes
Measurement: association by literature curation

Genes (81):
- ACE (angiotensin I converting enzyme)
- ANKS1B (ankyrin repeat and sterile alpha motif domain containing 1B)
- APBA3 (amyloid beta precursor protein binding family A member 3)
- APBB1 (amyloid beta precursor protein binding family B member 1)
- APP (amyloid beta precursor protein)
- CASP3 (caspase 3)
- CCL2 (C-C motif chemokine ligand 2)
- CCL3 (C-C motif chemokine ligand 3)
- CCL4 (C-C motif chemokine ligand 4)
- CCL5 (C-C motif chemokine ligand 5)
- CD209 (CD209 molecule)
- CD247 (CD247 molecule)
- CD40LG (CD40 ligand)
- CD81 (CD81 molecule)
- CDKN2D (cyclin dependent kinase inhibitor 2D)
- DAB1 (DAB adaptor protein 1)
- DISC1 (DISC1 scaffold protein)
- DLC1 (DLC1 Rho GTPase activating protein)
- DOK1 (docking protein 1)
- DOK2 (docking protein 2)
- DOK4 (docking protein 4)
- DSP (desmoplakin)
- ELAVL1 (ELAV like RNA binding protein 1)
- EPHA2 (EPH receptor A2)
- FADS2 (fatty acid desaturase 2)
- FAS (Fas cell surface death receptor)
- FRS2 (fibroblast growth factor receptor substrate 2)
- FRS3 (fibroblast growth factor receptor substrate 3)
- FURIN (furin, paired basic amino acid cleaving enzyme)
- FUS (FUS DNA/RNA binding protein)
- HIF1A (hypoxia inducible factor 1 subunit alpha)
- HNRNPA1 (heterogeneous nuclear ribonucleoprotein A1)
- HNRNPA2B1 (heterogeneous nuclear ribonucleoprotein A2/B1)
- IFNG (interferon gamma)
- IL1A (interleukin 1 alpha)
- IL7 (interleukin 7)
- INS (insulin)
- IRF2 (interferon regulatory factor 2)
- ITGB3 (integrin subunit beta 3)
- LDLR (low density lipoprotein receptor)
- LDLRAP1 (low density lipoprotein receptor adaptor protein 1)
- LNX1 (ligand of numb-protein X 1)
- MBL2 (mannose binding lectin 2)
- MIR124-1 (microRNA 124-1)
- MIR133A1 (microRNA 133a-1)
- MYC (MYC proto-oncogene, bHLH transcription factor)
- NFKB1 (nuclear factor kappa B subunit 1)
- NONO (non-POU domain containing octamer binding)
- NOS2 (nitric oxide synthase 2)
- NTRK3 (neurotrophic receptor tyrosine kinase 3)
- NUMB (NUMB endocytic adaptor protein)
- P2RX7 (purinergic receptor P2X 7)
- PCBP2 (poly(rC) binding protein 2)
- PKM (pyruvate kinase M1/2)
- PON1 (paraoxonase 1)
- PTBP1 (polypyrimidine tract binding protein 1)
- PTBP2 (polypyrimidine tract binding protein 2)
- PTGS2 (prostaglandin-endoperoxide synthase 2)
- RAVER1 (ribonucleoprotein, PTB binding 1)
- RBM4 (RNA binding motif protein 4)
- RELA (RELA proto-oncogene, NF-kB subunit)
- SFN (stratifin)
- SFPQ (splicing factor proline and glutamine rich)
- SHC1 (SHC adaptor protein 1)
- SHC4 (SHC adaptor protein 4)
- SNRPA (small nuclear ribonucleoprotein polypeptide A)
- SP110 (SP110 nuclear body protein)
- SRRM1 (serine and arginine repetitive matrix 1)
- SRSF3 (serine and arginine rich splicing factor 3)
- SRSF9 (serine and arginine rich splicing factor 9)
- TBC1D1 (TBC1 domain family member 1)
- THBS1 (thrombospondin 1)
- TIRAP (TIR domain containing adaptor protein)
- TLR1 (toll like receptor 1)
- TLR2 (toll like receptor 2)
- TLR4 (toll like receptor 4)
- TLR9 (toll like receptor 9)
- TNS2 (tensin 2)
- TP53 (tumor protein p53)
- TPM1 (tropomyosin 1)
- UGT1A1 (UDP glucuronosyltransferase family 1 member A1)
